Organism: Homo sapiens
Source: DisGeNET, all sources
Class: Disease or Syndrome

Score 0.1 to 0.3 (2):
- GLB1 (galactosidase beta 1)
- PANK2 (pantothenate kinase 2)

Score below 0.1, mostly text-mined (14):
- FXN (frataxin)
- MAPT (microtubule associated protein tau)
- ASPA (aspartoacylase)
- COL4A1 (collagen type IV alpha 1 chain)
- DRD1 (dopamine receptor D1)
- IGFALS (insulin like growth factor binding protein acid labile subunit)
- NEFL (neurofilament light chain)
- NF2 (NF2, moesin-ezrin-radixin like (MERLIN) tumor suppressor)
- SOD1 (superoxide dismutase 1)
- TAF1 (TATA-box binding protein associated factor 1)
- BACE1 (beta-secretase 1)
- SLC19A3 (solute carrier family 19 member 3)
- TET3 (tet methylcytosine dioxygenase 3)
- MIR34A (microRNA 34a)

Disease: Degenerative brain disorder
UMLS: C0154671
